# pericardial effusion

Organism: Mus musculus
Source: Mouse Genome Informatics, Mammalian Phenotype annotations of single-gene genotypes

escape of fluid from blood vessels or lymphatic vessels into the fibrous sac surrounding the heart

Genes whose perturbation gives this phenotype (73):
- Acvrl1 (activin A receptor, type II-like 1): Acvrl1<tm1Dgen>/Acvrl1<tm1Dgen> PMID:22783020
- Adm (adrenomedullin): Adm<tm1Hku>/Adm<tm1Hku> PMID:11602502
- Akap13 (A kinase anchor protein 13): Akap13<tm1Segj>/Akap13<tm1Segj> PMID:20139090
- Arid1a (AT-rich interaction domain 1A): Arid1a<m1Mag>/Arid1a<m1Mag> PMID:23129809
- Cdk13 (cyclin dependent kinase 13): Cdk13<tm1a(EUCOMM)Hmgu>/Cdk13<tm1a(EUCOMM)Hmgu> PMID:31440507; Cdk13<tm1d(EUCOMM)Hmgu>/Cdk13<tm1d(EUCOMM)Hmgu> PMID:31440507
- Cxadr (coxsackie virus and adenovirus receptor): Cxadr<tm2Know>/Cxadr<tm2Know> PMID:18636119
- Cyp51 (cytochrome P450, family 51): Cyp51<tm1.1Bfro>/Cyp51<tm1.1Bfro> PMID:21705796
- Daam1 (dishevelled associated activator of morphogenesis 1): Daam1<Gt(RRT390)Byg>/Daam1<Gt(RRT390)Byg> PMID:21177343
- Dll4 (delta like canonical Notch ligand 4): Dll4<tm1Grid>/Dll4<+> PMID:15466160
- Ece1 (endothelin converting enzyme 1): Ece1<tm1Reh>/Ece1<tm1Reh> PMID:9449665
- Elp1 (elongator complex protein 1): Elp1<tm1Id>/Elp1<tm1Id> PMID:22046433; Elp1<tm1.1Id>/Elp1<tm1.1Id> PMID:22046433
- Eng (endoglin): Eng<tm1Dyl>/Eng<tm1Dyl> PMID:10348742; Eng<tm1Hma>/Eng<tm1Hma> PMID:10625534
- Ep300 (E1A binding protein p300): Ep300<tm1Dli>/Ep300<tm1Dli> PMID:9590171
- Erg (ETS transcription factor): Erg<tm2Poet>/Erg<tm2Poet> PMID:22932696
- Fhod3 (formin homology 2 domain containing 3): Fhod3<tm1Hsum>/Fhod3<tm1Hsum> PMID:23213483
- Foxo1 (forkhead box O1): Foxo1<tm1Tf>/Foxo1<tm1Tf> PMID:15184386
- Glmn (glomulin, FKBP associated protein): Glmn<Gt(OST109778)Lex>/Glmn<Gt(OST109778)Lex> PMID:22405651
- Glrx3 (glutaredoxin 3): Glrx3<Gt(RRF094)Byg>/Glrx3<Gt(RRF094)Byg> PMID:21575136
- Hand2 (heart and neural crest derivatives expressed 2): Hand2<tm1Dsr>/Hand2<tm1Dsr> PMID:9171826
- Hand2os1 (Hand2, opposite strand 1): Hand2os1<em1Eno>/Hand2os1<em1Eno> PMID:27783597
- Hdac7 (histone deacetylase 7): Hdac7<tm1Eno>/Hdac7<tm1Eno> PMID:16873063
- Hif1a (hypoxia inducible factor 1, alpha subunit): Hif1a<tm1Jhu>/Hif1a<tm1Jhu> PMID:9436976; Hif1a<tm1.1Mcs>/Hif1a<+> PMID:16510872
- Hopx (HOP homeobox): Hopx<tm1.1Joe>/Hopx<tm1.1Joe> PMID:12297045
- Hsd17b7 (hydroxysteroid (17-beta) dehydrogenase 7): Hsd17b7<tm1Gibo>/Hsd17b7<tm1Gibo> PMID:18669642; Hsd17b7<tm1Mpo>/Hsd17b7<tm1Mpo> PMID:20185768
- Ift88 (intraflagellar transport 88): Ift88<tm1.1Bky>/Ift88<tm1.1Bky> PMID:32702291
- Itgb1 (integrin beta 1 (fibronectin receptor beta)): Itgb1<tm1Ehi>/Itgb1<tm1Ehi> PMID:11980921
- Kcnh2 (potassium voltage-gated channel, subfamily H (eag-related), member 2): Kcnh2<tm1.1Hjd>/Kcnh2<tm1.1Hjd> PMID:18948620
- Kif3a (kinesin family member 3A): Kif3a<tm1Noh>/Kif3a<tm1Noh> PMID:10330409
- Kmt2b (lysine (K)-specific methyltransferase 2B): Kmt2b<Gena263>/Kmt2b<tm1Afst> PMID:23826075; Kmt2b<Gena263>/Kmt2b<Gena263> PMID:23826075
- Lpar4 (lysophosphatidic acid receptor 4): Lpar4<tm1Sati>/Y PMID:20713964; Lpar4<tm1Sati>/Lpar4<tm1Sati> PMID:20713964
- Mb (myoglobin): Mb<tm1Wlm>/Mb<tm1Wlm> PMID:11304494; Mb<tm1Wlm>/Mb<+> PMID:11304494
- Med1 (mediator complex subunit 1): Med1<tm1Jkr>/Med1<tm1Jkr> PMID:11724781
- Mgrn1 (mahogunin, ring finger 1): Mgrn1<md-nc>/Mgrn1<md-nc> PMID:17075880; Mgrn1<md-2J>/Mgrn1<md-2J> PMID:17075880
- Mks1 (MKS transition zone complex subunit 1): Mks1<hlb614>/Mks1<hlb614> PMID:21045211
- Myh10 (myosin, heavy polypeptide 10, non-muscle): Myh10<ehc>/Myh10<ehc> PMID:29084269
- Myo18b (myosin XVIIIb): Myo18b<tm1Jyo>/Myo18b<tm1Jyo> PMID:18761673
- Myocd (myocardin): Myocd<tm1Eno>/Myocd<tm1Eno> PMID:12867591
- Ncoa6 (nuclear receptor coactivator 6): Ncoa6<tm1Jxu>/Ncoa6<tm1Jxu> PMID:12368298
- Nf1 (neurofibromin 1): Nf1<tm1Fcr>/Nf1<tm1Fcr> PMID:7926784; Nf1<tm1.1Kest>/Nf1<tm1.1Kest> PMID:27482814
- Nfatc1 (nuclear factor of activated T cells, cytoplasmic, calcineurin dependent 1): Nfatc1<tm1Glm>/Nfatc1<tm1Glm> PMID:9515964
- Nkx2-5 (NK2 homeobox 5): Nkx2-5<tm1Siz>/Nkx2-5<tm1Siz> PMID:10021345; Nkx2-5<tm1.1Burg>/Nkx2-5<tm1.1Burg> PMID:28302382
- Notch2 (notch 2): Notch2<tm1Grid>/Notch2<tm1Grid> PMID:11171333
- Nsdhl (NAD(P) dependent steroid dehydrogenase-like): Nsdhl<Bpa-8H>/Y PMID:15639195; Nsdhl<Str-1H>/Y PMID:15639195
- nt (no turning deletion region): nt/nt PMID:9466889
- Pabir1 (PP2A A alpha (PPP2R1A) and B55A (PPP2R2A) interacting phosphatase regulator 1): Pabir1<em2Yhua>/Pabir1<+> PMID:36715298
- Parva (parvin, alpha): Parva<tm1Ref>/Parva<tm1Ref> PMID:19798050
- Pgap2 (post-GPI attachment to proteins 2): Pgap2<clpex>/Pgap2<tm1a(EUCOMM)Wtsi> PMID:31232685
- Piezo1 (piezo-type mechanosensitive ion channel component 1): Piezo1<Gt(RST343)Byg>/Piezo1<Gt(RST343)Byg> PMID:24958852
- Pip5k1c (phosphatidylinositol-4-phosphate 5-kinase, type 1 gamma): Pip5k1c<Gt(XD096)Byg>/Pip5k1c<Gt(XD096)Byg> PMID:17609388
- Pkd2 (polycystin 2, transient receptor potential cation channel): Pkd2<tm2Som>/Pkd2<tm2Som> PMID:10615132
- Ptpn11 (protein tyrosine phosphatase, non-receptor type 11): Ptpn11<tm1Bgn>/Ptpn11<tm1Bgn> PMID:15273746
- Qki (quaking, KH domain containing RNA binding): Qki<tm1Imeg>/Qki<tm1Imeg> PMID:14706070; Qki<qk-k2>/Qki<qk-k2> PMID:11892011; Qki<qk-l1>/Qki<qk-l1> PMID:16470614
- Ramp2 (receptor (calcitonin) activity modifying protein 2): Ramp2<tm1.1Tash>/Ramp2<tm1.1Tash> PMID:18097473
- Rtel1 (regulator of telomere elongation helicase 1): Rtel1<tm1.1Hdin>/Rtel1<tm1.1Hdin> PMID:18064678
- Rttn (rotatin): Rttn<Gt(pGT1.8geo)7Pgr>/Rttn<Gt(pGT1.8geo)7Pgr> PMID:11900971
- Senp2 (SUMO/sentrin specific peptidase 2): Senp2<Gt(AN0727)Wtsi>/Senp2<Gt(AN0727)Wtsi> PMID:20417598
- Setd2 (SET domain containing 2): Setd2<tm1Zhch>/Setd2<tm1Zhch> PMID:20133625
- Setd5 (SET domain containing 5): Setd5<tm1.1Mgn>/Setd5<tm1.1Mgn> PMID:27864380
- Sos1 (SOS Ras/Rac guanine nucleotide exchange factor 1): Sos1<tm1.2Rak>/Sos1<tm1.2Rak> PMID:21041952; Sos1<tm1.2Rak>/Sos1<+> PMID:21041952
- Tbx5 (T-box 5): Tbx5<tm1.1Jse>/Tbx5<+> PMID:11572777
- Tdg (thymine DNA glycosylase): Tdg<tm2.1Abc>/Tdg<tm2.1Abc> PMID:21722948
- Tfpi (tissue factor pathway inhibitor): Tfpi<tm1Gjb>/Tfpi<tm1Gjb> PMID:9819035
- Tfrc (transferrin receptor): Tfrc<tm1Nca>/Tfrc<tm1Nca> PMID:10192390
- Tgfbr1 (transforming growth factor, beta receptor I): Tgfbr1<tm1Karl>/Tgfbr1<tm1Karl> PMID:11285230
- Tmem100 (transmembrane protein 100): Tmem100<tm1.1Ysai>/Tmem100<tm1.1Ysai> PMID:22783020
- Tmod1 (tropomodulin 1): Tmod1<tm1Sung>/Tmod1<tm1Sung> PMID:12543641
- Tnnt2 (troponin T2, cardiac): Tnnt2<tm1Feah>/Tnnt2<tm1Feah> PMID:18612386
- Tpm1 (tropomyosin 1, alpha): Tpm1<em1Clo>/Tpm1<+> PMID:35243414
- Tsc1 (TSC complex subunit 1): Tsc1<tm1.1Djk>/Tsc1<tm1.1Djk> PMID:11875047
- Ttn (titin): Ttn<tm1.1Her>/Ttn<tm1.1Her> PMID:16702235
- Ube4b (ubiquitination factor E4B): Ube4b<tm1Kei>/Ube4b<tm1Kei> PMID:16314518
- Ubr5 (ubiquitin protein ligase E3 component n-recognin 5): Ubr5<tm1Ckww>/Ubr5<tm1Ckww> PMID:15282321
- Vcam1 (vascular cell adhesion molecule 1): Vcam1<tm1Roml>/Vcam1<tm1Roml> PMID:7539357

Further genes annotated to more specific terms (39):
Actn4, Adamts3, Ankrd17, Braf, Casp8, Cbfb, Ccm2, Commd9, Cpt2, Cyp11a1, Dsg2, F2, F2r, Fbn1, Flt4, Gab1, Hacd2, Hand1, Heg1, Hspg2, Itgb8, Jup, l11Jus19, Lats2, Mus81,
Naca, Pkd1, Pkp2, Prmt7, Rheb, Runx1, Ssr2, T, Tcf21, Tgfbr2, Tmsb4x, Wasf2, Wt1, Xiap

Identifier: MP:0005312
Synonyms: dropsy of pericardium
Parent terms: is a abnormal pericardium morphology; is a effusion
Child terms with annotated genes: hemopericardium (46)
